Organism: Homo sapiens
Source: Harmonizome dataset Pathway Commons Protein-Protein Interactions
Set type: interacting protein
Association: protein-protein associations from low-throughput or high-throughput protein-protein interaction data
Measurement: association by data aggregation

Genes (11):
- AARSD1 (alanyl-tRNA synthetase domain containing 1)
- AGO2 (argonaute RISC catalytic component 2)
- CACYBP (calcyclin binding protein)
- DICER1 (dicer 1, ribonuclease III)
- FKBP5 (FKBP prolyl isomerase 5)
- FKBP6 (FKBP prolyl isomerase family member 6 (inactive))
- HSP90AA1 (heat shock protein 90 alpha family class A member 1)
- NUDC (nuclear distribution C, dynein complex regulator)
- NUDCD3 (NudC domain containing 3)
- PTGES3 (prostaglandin E synthase 3)
- UBC (ubiquitin C)

Gene list: PIWIL4
piwi-like RNA-mediated gene silencing 4. PIWIL4 belongs to the Argonaute family of proteins, which function in development and maintenance of germline stem cells (Sasaki et al., 2003 [PubMed 12906857]).[supplied by OMIM, Mar 2008] (NCBI Entrez Gene Database, 143689)
Link: http://www.ncbi.nlm.nih.gov/gene/143689
